Structure: surface ectoderm of cloacal membrane
Species: Mus musculus
Database: Alliance of Genome Resources curated wild-type expression
Identifier: EMAPA:36071
Parent terms: part of cloacal membrane
Aspect: anatomical structure

Genes expressed here (2):
- Trp63 (transformation related protein 63): (TS20, RNA in situ) PMID:21042780; (TS17, RNA in situ) PMID:21042780
- Wnt3 (WNT family member 3): (TS20, RNA in situ) PMID:24852367; (TS19, RNA in situ) PMID:24852367; 1 more
